Organism: Rattus norvegicus
Source: Alliance of Genome Resources disease annotations
Evidence codes: IEA electronic annotation

Associated genes (11):
- Ddb1 (damage-specific DNA binding protein 1): implicated via orthology, IEA based on ddb-1 (Cel)
- Ddb2 (damage specific DNA binding protein 2): implicated via orthology, IEA based on DDB2 (Hsa)
- Ercc2 (ERCC excision repair 2, TFIIH core complex helicase subunit): implicated via orthology, IEA based on ERCC2 (Hsa), RAD3 (Sce), Xpd (Dme)
- Ercc3 (ERCC excision repair 3, TFIIH core complex helicase subunit): implicated via orthology, IEA based on ERCC3 (Hsa), SSL2 (Sce), hay (Dme)
- Ercc4 (ERCC excision repair 4, endonuclease catalytic subunit): implicated via orthology, IEA based on ERCC4 (Hsa), xpf-1 (Cel)
- Ercc4l1 (excision repair cross-complementing rodent repair deficiency, complementation group 4-like 1): implicated via orthology, IEA based on ERCC4 (Hsa), xpf-1 (Cel)
- Ercc5 (ERCC excision repair 5, endonuclease): implicated via orthology, IEA based on RAD2 (Sce), xpg-1 (Cel)
- Polh (DNA polymerase eta): implicated via orthology, IEA based on PolH (Dme), RAD30 (Sce)
- Terf2 (telomeric repeat binding factor 2): implicated via orthology, IEA based on Terf2 (Mmu)
- Xpa (XPA, DNA damage recognition and repair factor): implicated via orthology, IEA based on XPA (Hsa), xpa-1 (Cel)
- Xpc (XPC complex subunit, DNA damage recognition and repair factor): implicated via orthology, IEA based on RAD4 (Sce), XPC (Hsa), xpc-1 (Cel)

Further genes annotated to more specific terms (2):
Ercc1, Ercc6

Disease: xeroderma pigmentosum
A syndrome that is characterized by a deficiency in the ability to repair ultraviolet damage that has material basis in autosomal recessive inheritance of DNA repair.
Identifier: DOID:0050427
Synonyms: Kaposi's disease; Kaposi disease
Parent terms: is a autosomal recessive disease; is a pre-malignant neoplasm; is a pigmentation disease; is a syndrome; is a photosensitivity disease; is a Skin Abnormalities; is a Genetic Skin Diseases; is a DNA Repair-Deficiency Disorders
Child terms with annotated genes: XFE progeroid syndrome (3); xeroderma pigmentosum group A (3); xeroderma pigmentosum group C (1); xeroderma pigmentosum group D (1); xeroderma pigmentosum group E (1); xeroderma pigmentosum variant type (1); xeroderma pigmentosum group F (2); xeroderma pigmentosum group G (1); xeroderma pigmentosum group B (1); De Sanctis-Cacchione syndrome (1)
